Gene set: hsa-miR-3917
Species: Homo sapiens
Database: Enrichr library miRTarBase 2017
Set type: experimentally supported targets of a microRNA
Resource: http://mirtarbase.mbc.nctu.edu.tw/

Genes (9):
ATOH8, CDC27, FAM9C, GUCY1A2, LRCH3, NF2, NYX, WIPF1, ZNF347
